Phenotype: increased litter size
Species: Rattus norvegicus
Database: Rat Genome Database, Mammalian Phenotype annotations
Description: greater numbers of live born pups in a litter compared to average
Identifier: MP:0001934
Synonyms: large litter size
Parent terms: is a abnormal litter size; is a enhanced fertility

Genes whose perturbation gives this phenotype (1):
- Inha (inhibin subunit alpha): PMID:15359127
